Organism: Homo sapiens
Source: miEAA, GO Annotations indirect mature

microRNAs (74):
hsa-miR-1236-3p hsa-miR-125a-3p hsa-miR-1266-5p hsa-miR-128-3p hsa-miR-1281 hsa-miR-1286 hsa-miR-1302 hsa-miR-1304-3p hsa-miR-1307-3p hsa-miR-143-5p hsa-miR-191-5p hsa-miR-216a-3p hsa-miR-218-5p hsa-miR-2355-3p hsa-miR-24-3p hsa-miR-26b-5p hsa-miR-296-3p hsa-miR-3173-3p hsa-miR-324-3p hsa-miR-3681-3p hsa-miR-3915 hsa-miR-3928-3p hsa-miR-3934-3p hsa-miR-4257 hsa-miR-4271
hsa-miR-4284 hsa-miR-4298 hsa-miR-4518 hsa-miR-4533 hsa-miR-455-3p hsa-miR-4638-5p hsa-miR-4648 hsa-miR-4710 hsa-miR-4722-5p hsa-miR-4725-3p hsa-miR-4735-5p hsa-miR-4747-5p hsa-miR-4753-5p hsa-miR-4755-3p hsa-miR-4772-3p hsa-miR-4795-5p hsa-miR-484 hsa-miR-504-3p hsa-miR-5193 hsa-miR-5196-5p hsa-miR-552-3p hsa-miR-5692a hsa-miR-5693 hsa-miR-5698 hsa-miR-576-5p
hsa-miR-615-3p hsa-miR-6499-3p hsa-miR-6511b-5p hsa-miR-6733-3p hsa-miR-6741-3p hsa-miR-6750-5p hsa-miR-6758-5p hsa-miR-676-3p hsa-miR-6768-3p hsa-miR-6780b-5p hsa-miR-6783-5p hsa-miR-6791-3p hsa-miR-6811-5p hsa-miR-6822-5p hsa-miR-6823-5p hsa-miR-6829-3p hsa-miR-6847-5p hsa-miR-6890-3p hsa-miR-6891-5p hsa-miR-760 hsa-miR-766-5p hsa-miR-8062 hsa-miR-873-5p hsa-miR-891a-3p

microRNA set: lipid glycosylation (GO:0030259)
